Organism: Homo sapiens
Source: Enrichr library Achilles fitness
Set type: genes whose shRNA knockdown changes the fitness of a cancer cell line more than in other lines
Resource: http://www.broadinstitute.org/achilles

Fitness increased (86):
PRSS30P CBR3 SFXN1 GNA14 UIMC1 ALDH1B1 H2AC6 POLD1 INSM2 CYB5A COPB2 STAT6 MAP3K8 CCL25 ATP5MF-PTCD1 TOMM40 PSMC4 CFD DDX19B ERBIN POU2F2 MCM2 NUB1 DHX38 ABCC3
HOXA13 DHPS FCRL5 HES4 APBB3 MON1B ZC3H18 LGSN F11R VTI1A NPC1 MS4A8 FOXB1 SELE ABCC11 POLR2E HTR2B DLG2 VPS11 NHLH2 NUP93 TP53 PARP10 LDHB STK17B
ZP2 MRM2 H2AZ1 PNPT1 NUP205 PPP1CB ATP5PD HNRNPH2 ARHGAP15 HLA-DRB5 THAP12 ADPRHL1 MAST2 ACVR2B FUS PDHA2 MYBBP1A FOXM1 MMP28 TCEA3 RANBP2 USP5 DNAH5 NDUFS7 GPR143
CDKN1A RBM15 HIPK1 RPL5 CIB3 RPL36A-HNRNPH2 WDR90 ZNF248 ELOB SLC51B EHBP1

Fitness decreased (58):
- NPTN (neuroplastin)
- GAB1 (GRB2 associated binding protein 1)
- SLC39A10 (solute carrier family 39 member 10)
- MRGPRF (MAS related GPR family member F)
- TRUB2 (TruB pseudouridine synthase family member 2)
- NCBP3 (nuclear cap binding subunit 3)
- USP10 (ubiquitin specific peptidase 10)
- PRKAR1A (protein kinase cAMP-dependent type I regulatory subunit alpha)
- EIF4A3 (eukaryotic translation initiation factor 4A3)
- STK32A (serine/threonine kinase 32A)
- MASTL (microtubule associated serine/threonine kinase like)
- ENPP2 (ectonucleotide pyrophosphatase/phosphodiesterase 2)
- ALDH9A1 (aldehyde dehydrogenase 9 family member A1)
- PPTC7 (protein phosphatase targeting COQ7)
- ZBTB40 (zinc finger and BTB domain containing 40)
- GPR19 (G protein-coupled receptor 19)
- SRY (sex determining region Y)
- USP40 (ubiquitin specific peptidase 40)
- PRRG4 (proline rich and Gla domain 4)
- ING2 (inhibitor of growth family member 2)
- SLIT2 (slit guidance ligand 2)
- TRPM4 (transient receptor potential cation channel subfamily M member 4)
- PDCD1 (programmed cell death 1)
- COX7A1 (cytochrome c oxidase subunit 7A1)
- OR2H1 (olfactory receptor family 2 subfamily H member 1)
- TRIM24 (tripartite motif containing 24)
- RNF183 (ring finger protein 183)
- ZRANB1 (zinc finger RANBP2-type containing 1)
- GRB10 (growth factor receptor bound protein 10)
- ZNF420 (zinc finger protein 420)
- TAOK1 (TAO kinase 1)
- OR1E1 (olfactory receptor family 1 subfamily E member 1)
- PTPN11 (protein tyrosine phosphatase non-receptor type 11)
- HTRA4 (HtrA serine peptidase 4)
- MLEC (malectin)
- CD81 (CD81 molecule)
- ECHS1 (enoyl-CoA hydratase, short chain 1)
- ARL9 (ARF like GTPase 9)
- CHRNA1 (cholinergic receptor nicotinic alpha 1 subunit)
- FKBP9 (FKBP prolyl isomerase 9)
- ZNF793 (zinc finger protein 793)
- SACS (sacsin molecular chaperone)
- ZNF680 (zinc finger protein 680)
- SULF1 (sulfatase 1)
- SLC15A4 (solute carrier family 15 member 4)
- CPAP (centrosome assembly and centriole elongation protein)
- ZNF91 (zinc finger protein 91)
- GNAT1 (G protein subunit alpha transducin 1)
- TUSC2 (tumor suppressor 2, mitochondrial calcium regulator)
- NLGN1 (neuroligin 1)
- GUCY2C (guanylate cyclase 2C)
- RPS12 (ribosomal protein S12)
- KDM2A (lysine demethylase 2A)
- SLCO1B1 (solute carrier organic anion transporter family member 1B1)
- RAB3A (RAB3A, member RAS oncogene family)
- IL13 (interleukin 13)
- MCTS1 (MCTS1 re-initiation and release factor)
- LRP1B (LDL receptor related protein 1B)

Gene set: DKMG-central nervous system
